protein secretion by platelet (GO:0070560)
Mus musculus, miEAA, GO Annotations indirect mature

microRNAs (14):
mmu-miR-10a-5p, mmu-miR-10b-5p, mmu-miR-1192, mmu-miR-136-5p, mmu-miR-290a-5p, mmu-miR-292a-5p, mmu-miR-3082-5p, mmu-miR-339-5p, mmu-miR-466f-3p, mmu-miR-467f, mmu-miR-495-3p, mmu-miR-568, mmu-miR-669f-3p, mmu-miR-706
